# negative regulation of gene expression (GO:0010629)

Organism: Caenorhabditis elegans
Source: WormEnrichr library GO Biological Process GeneRIF
Set type: genes linked to the term through PubMed papers that mention both

Genes (35):
- apa-2 (AP-2 complex subunit alpha)
- cebp-1 (CCAAT/enhancer-binding protein homolog 1)
- ced-3 (Cell death protein 3 subunit p17)
- ced-4 (Cell death protein 4)
- ced-9 (Apoptosis regulator ced-9)
- cmk-1 (Calcium/calmodulin-dependent protein kinase type 1)
- cpb-3 (Cytoplasmic polyadenylation element-binding protein 3)
- daf-16 (Forkhead box protein O)
- dapk-1 (Death-associated protein kinase dapk-1;non-specific serine/threonine protein kinase)
- dpy-26 (Condensin complex subunit dpy-26)
- dpy-27 (Chromosome condensation protein dpy-27)
- dpy-28 (Condensin complex subunit 1)
- egl-1 (Programmed cell death activator egl-1)
- egl-19 (Voltage-dependent L-type calcium channel subunit alpha)
- fos-1 (Transcription factor fos-1)
- gld-1 (Female germline-specific tumor suppressor gld-1)
- glr-1 (Glutamate receptor 1)
- kgb-1 (GLH-binding kinase 1)
- lgl-1 (Lethal giant larvae homologue 2 domain-containing protein)
- lury-1 (LURY-1-2)
- mir-34 (ncRNA)
- ncap-1 (NECAP PHear domain-containing protein)
- nipi-3 (Protein nipi-3)
- npr-22 (Neuropeptide receptor 22)
- pinn-1 (Peptidyl-prolyl cis-trans isomerase)
- plk-2 (Serine/threonine-protein kinase plk-2)
- sep-1 (Separin homolog sep-1)
- skn-1 (BZIP domain-containing protein;Protein skinhead-1)
- slo-1 (BK channel;Calcium-activated potassium channel slo-1)
- slo-2 (RCK N-terminal domain-containing protein)
- smcl-1 (Structural maintenance of chromosomes-like protein 1)
- sydn-1 (Synaptic defective enhancer 1)
- syp-4 (Synaptonemal complex protein 4)
- unc-2 (Voltage-dependent calcium channel type A subunit alpha-1)
- wdr-23 (DDB1- and CUL4-associated factor 11 homolog)
